Lymphnode
Homo sapiens, Enrichr library Human Gene Atlas

Set type: genes expressed above or below average in a tissue or tissue sample
Resource: http://biogps.org/downloads/

Genes (37):
ADRA2A, ANO5, ATP5F1C, CCL18, CCL19, CCL21, CD209, CETP, CHIT1, CLEC4G, CLEC4M, CLN3, CXCL13, CXCL9, FCRL5, GP1BA, HLA-F, IGHM, IGKC, IGKV3-20, IGKV4-1, IGL, IGLJ3, IGLV3-19, IGLV4-3,
KHNYN, LIPA, LOC100293440, LOC130678, MGC14336, OR51I2, PLA2G2D, SIGLEC1, SLAMF8, SLC36A2, STAB2, TNFSF11
